GO term: positive regulation of protein localization to cilium
Species: Mus musculus
Database: Gene Ontology annotations
Description: Any process that activates or increases the frequency, rate or extent of protein localization to cilium.
Identifier: GO:1903566
Synonyms: up regulation of protein localization to cilium; up-regulation of protein localization to cilium; upregulation of protein localization to cilium
Parent terms: is a regulation of protein localization to cilium; is a positive regulation of protein localization
Regulates: positively regulates protein localization to cilium
Child terms with annotated genes: positive regulation of protein localization to ciliary membrane (1)
Aspect: biological process
Evidence codes: IBA biological aspect of ancestor; IDA direct assay; IEA electronic annotation; IMP mutant phenotype; ISO sequence orthology; ISS sequence or structural similarity

Genes annotated directly (6):
- Gsk3b (glycogen synthase kinase 3 beta): involved in, IMP PMID:25860027
- Dzip1 (DAZ interacting protein 1): involved in, IMP PMID:25860027
- Entr1 (endosome associated trafficking regulator 1): involved in, ISS; IBA; IEA; ISO
- Ccdc88a (coiled coil domain containing 88A): involved in, IEA; ISO
- Drc4 (dynein regulatory complex subunit 4): involved in, IDA PMID:21659505; IEA; ISO
- Crocc (ciliary rootlet coiled-coil, rootletin): involved in, IEA; ISO

Further genes annotated to more specific terms (1):
- Efcab7 (EF-hand calcium binding domain 7)
